PD218359
Homo sapiens, Probes & Drugs

Targets (12):
- CHRNA6 (cholinergic receptor nicotinic alpha 6 subunit): biochemical pActivity 5.45
- CHRNB2 (cholinergic receptor nicotinic beta 2 subunit): biochemical pActivity 5.45
- CHRNA5 (cholinergic receptor nicotinic alpha 5 subunit): biochemical pActivity 5.45
- CHRNA10 (cholinergic receptor nicotinic alpha 10 subunit): biochemical pActivity 5.45
- NISCH (nischarin): biochemical pActivity 5.9
- CHRNA2 (cholinergic receptor nicotinic alpha 2 subunit): biochemical pActivity 5.45
- CHRNA4 (cholinergic receptor nicotinic alpha 4 subunit): biochemical pActivity 5.45
- CHRNA7 (cholinergic receptor nicotinic alpha 7 subunit): biochemical pActivity 5.45
- CHRNB4 (cholinergic receptor nicotinic beta 4 subunit): biochemical pActivity 5.45
- CHRNA9 (cholinergic receptor nicotinic alpha 9 subunit): biochemical pActivity 5.45
- CHRNB3 (cholinergic receptor nicotinic beta 3 subunit): biochemical pActivity 5.45
- CHRNA3 (cholinergic receptor nicotinic alpha 3 subunit): biochemical pActivity 5.45
